positive regulation of cholesterol import
Rattus norvegicus, Gene Ontology annotations

Any process that activates or increases the frequency, rate or extent of cholesterol import.

Identifier: GO:1904109
Synonyms: positive regulation of cholesterol uptake; up regulation of cholesterol import; up regulation of cholesterol uptake; up-regulation of cholesterol import; up-regulation of cholesterol uptake; upregulation of cholesterol import
Parent terms: is a positive regulation of cholesterol transport; is a regulation of cholesterol import
Regulates: positively regulates cholesterol import
Aspect: biological process
Evidence codes: IDA direct assay; IEA electronic annotation; IMP mutant phenotype; ISO sequence orthology

Genes annotated directly (5):
- Commd1 (copper metabolism domain containing 1): acts upstream of or within, ISO
- Lrp1 (LDL receptor related protein 1): involved in, IMP PMID:22454363
- Mpo (myeloperoxidase): involved in, IEA; ISO
- Scp2 (sterol carrier protein 2): involved in, IDA PMID:16772292
- Washc1 (WASH complex subunit 1): acts upstream of or within, ISO
